# defecation (GO:0030421)

Organism: Caenorhabditis elegans
Source: WormEnrichr library GO Biological Process 2018
Set type: genes annotated to a Gene Ontology biological process

Genes (31):
- aex-1 (C2 domain-containing protein aex-1)
- aex-3 (MAP kinase-activating death domain protein)
- aex-5 (Endoprotease aex-5)
- atp-2 (ATP synthase subunit beta, mitochondrial)
- crt-1 (Calreticulin)
- exp-1 (Gamma-aminobutyric acid receptor exp-1)
- fat-3 (Delta(6)-fatty-acid desaturase fat-3;Fatty acid desaturase domain-containing protein)
- flr-1 (amiloride-sensitive sodium channel family protein)
- flr-4 (Serine/threonine-protein kinase flr-4)
- gon-14 (HAT C-terminal dimerization domain-containing protein)
- gon-2 (LSDAT_euk domain-containing protein;Transient receptor potential channel)
- gtl-1 (TRPM SLOG domain-containing protein)
- hid-1 (Protein HID1)
- hipr-1 (Huntington interacting protein related 1)
- itr-1 (Inositol 1,4,5-trisphosphate receptor itr-1)
- kqt-2 (Ion transport domain-containing protein)
- lim-6 (LIM/homeobox protein lim-6)
- nuo-1 (NADH dehydrogenase)
- pbo-4 (Na(+)/H(+) exchanger protein 7)
- pbo-5 (Proton-gated ion channel subunit pbo-5)
- phb-1 (Mitochondrial prohibitin complex protein 1)
- phb-2 (Mitochondrial prohibitin complex protein 2)
- polg-1 (DNA-directed DNA polymerase)
- shn-1 (Protein shank)
- snb-1 (Synaptobrevin-1)
- snt-1 (C2 domain-containing protein;Synaptotagmin-1)
- ten-1 (EGF-like domain-containing protein;Teneurin-1;Tox-GHH domain-containing protein)
- unc-10 (Rab-3-interacting molecule unc-10)
- unc-104 (Kinesin-like protein unc-104)
- unc-16 (JNK-interacting protein)
- wts-1 (Serine/threonine-protein kinase WARTS homolog)
